microRNA set: negative regulation of intracellular transport (GO:0032387)
Species: Rattus norvegicus
Database: miEAA, GO Annotations indirect mature

microRNAs (1):
rno-miR-181d-3p
